# Ectropion inferior cleft lip and or palate

Organism: Homo sapiens
Source: Enrichr library Rare Diseases GeneRIF ARCHS4 Predictions
Set type: genes associated with a disease
Resource: https://www.ncbi.nlm.nih.gov/gene/about-generif

Genes (200):
NACC1, PLOD1, ARHGAP35, LTBP2, MRC2, GANAB, INPPL1, RAD23B, TRIO, SH3PXD2B, LAMB2, PNPLA6, FAM20C, CD81, CIC, MINK1, NOTCH2, LATS2, CNOT12, EHD2, LOXL2, SHC1, ABCC1, WDR1, PRKACA,
P4HB, PARVA, BCAR1, SLC12A4, POFUT2, TMBIM1, TPM4, GNB2, RAB11FIP5, NID1, AP3D1, ANKRD52, RRBP1, DVL3, TMEM63B, CUEDC1, SUPT6H, IGF2R, CD276, CAVIN1, MGAT4B, CAPNS1, RAB35, CEBPB, GRN,
SNX9, PACSIN2, TMEM184B, CDC42BPB, SBNO2, SLC16A3, SLC4A2, EIF4G1, LAMP1, SH3PXD2A, SERPINH1, PLXNA1, ZSWIM8, ITGB5, TLN1, ARHGEF11, CTNND1, METRNL, TSPAN4, ACTN1, TRIP10, TPD52L2, ZYX, PHRF1, CARM1,
SEC61A1, OSMR, SLC9A1, TRAM2, ECE1, MYO1C, TTYH3, FLNA, MICALL1, NIBAN2, PXN, PXDN, SKI, DAPK3, ADAM9, CKAP4, FURIN, GNS, UPF1, GBF1, LAMC1, PALM2AKAP2, CRIM1, IL13RA1, VPS37C,
PDLIM7, SASH1, APLP2, MGAT1, DAG1, KIRREL1, MARVELD1, CHMP4B, KIF13A, FKBP10, PHC2, FLII, CYFIP1, TNS3, LAMB1, AKT1S1, PTK7, GPC1, COL4A2, HEG1, PLEKHM2, HDLBP, GNAI2, ZC3H7B, SH3BP5L,
KIFC3, COL5A1, PPARD, PLXND1, MAPKAPK2, MMP14, ANO6, CLPTM1, RRAS, KIF1C, LRP1, LRP10, ERF, ABL1, PLCB3, SELENON, SMTN, GALNT2, CENPB, SCAF1, ENG, TMEM127, FRMD6, MYOF, FSTL1,
CLIC4, MOGS, INF2, CD151, ITGB1, SH3BP4, NFE2L1, BMP1, NUCB1, COL18A1, PVR, BCL9L, FNDC3B, AKT1, ACTN4, MYH9, NCOR2, NECTIN2, SNX33, PXDC1, TIMP2, RXRA, EXT1, LASP1, SPHK1,
CHPF2, UBTD1, SPSB1, TBC1D2, CTNNA1, TFE3, GRINA, ARHGAP31, CDC42EP1, GPR107, SIRPA, SLC39A7, TAOK2, LMNA, GAA, SDF4, ZDHHC5, SHB, B4GALT5, PLXNB2, NDST1, FN1, SYDE1, FOSL2, PDCD1LG2
